Transcription factor: DMRTB1 (DMRT like family B with proline rich C-terminal 1)
Species: Homo sapiens
Database: ChEA3 tissue library, ovary
Content: genes co-expressed with the factor in samples of this tissue

Co-expressed genes (300):
RP4-730D4.1, CST9L, AC009313.2, TP53TG3D, MTND2P20, MTCYBP15, CTA-369K23.1, U66059.29, MTCYBP12, NEFMP1, MTND5P23, RP11-234B24.5, RP11-59E19.3, CCDC178, MTND5P29, KATNAL2, SLC20A1P1, MTCO2P25, MTND2P4, RCN2, RP11-605P22.1, RP11-1217F2.18, ACTR3BP2, MPTX1, OR52J2P,
MTND2P19, MTND6P20, MTND6P10, EIF4BP4, CCNT2P1, MTATP6P14, EI24P4, WNT2, MTND4P10, NUP210P1, PRR23B, PABPC1P12, AC018717.2, REG1CP, MTND4P2, MTND5P30, SGO1P2, OR10J7P, TP53TG3B, MT1H, MTCO1P48, MTCYBP20, CHP2, OR11H5P, MTND2P7,
MTND5P24, MTND2P22, AC062022.1, MTND4P28, MTCYBP19, MTND6P9, MTCO1P23, SLC26A7, OR7E53P, ARMC10, RP11-622J9.1, GLYCAM1, MED15P7, MTND2P13, MTND2P33, MTCO1P49, AC006326.3, RP11-114H7.2, OR4K16P, ARF5, MTND5P18, KRTAP10-1, PRKACG, STK33, MTND6P15,
RP3-491M17.1, MTCO3P38, FMO10P, MTCYBP27, MTND5P17, MTND2P18, MTCO1P8, ADGRF5P1, MTATP6P23, POLR3GP2, IGHVIII-13-1, BACE2, RHO, AC007326.1, CFAP53P1, PIAS2, H2BC3, H1-5, RP11-417J1.3, PHKBP2, WBP1LP6, KB-288A10.17, MTND6P16, ASB10, PPP1R26P3,
MTND4P8, MTND2P24, RP11-68D16.2, RP11-778D9.9, DUX4L18, AL596220.1, OR5AP1P, AC010967.1, GDF10, RP11-1217F2.17, EPB41L4A, ACAP2, KIAA1328, RP11-795A2.3, RP11-432M8.15, HHLA2, SLC66A2P1, UBQLN4P2, MTND1P17, RNF6P1, CCT6B, IGHVII-30-43, MTND6P14, MYLK3, PCSK5,
C12orf76, RP11-536C10.13, CCT8L1P, ASTN2, MTCO3P39, PABPC1P8, PNPT1P2, OR7E23P, MIPOL1, NOPCHAP1, CDKL4, FRG2HP, AC006355.3, DNAH14, RPAP2, TCAF2, RP11-814E24.1, AC144838.2, RP11-1E11.2, ZNF519P1, CABP2, HPRT1P2, PDE12, L2HGDH, PCP4,
GNRHR2, GSX1, ZNF965P, RP11-605F14.2, BIN2P2, MTCO1P47, ASB3, RP11-395E19.4, NECTIN4-AS1, VN1R7P, DUX4L16, LY75, OR4C49P, RP11-68E19.1, CLUHP5, OR51P1P, MAB21L3, SYK, FAF2P1, PSMC1P12, NNT, RIMBP3, RP11-393B14.2, BLOC1S6, PTCD2P1,
OR11A1, CCDC125, RP11-8J9.5, RP11-408E1.1, MTCO2P8, SHC1P1, ADAMTS4, AL691477.1, NUPR1, SLC25A40, SPATA31E2P, ZNF519, SKINT1L, MTATP6P18, MTND6P2, REXO1L1P, AC105443.2, CYB5R5, MTATP6P3, CCDC122, PCNP, OR5BN2P, CRPP1, AC007347.1, AC084121.17,
OR51A5P, RP1-92C4.1, HMGN1P19, RAB6C-AS1, AC009060.1, NANOGNBP1, AC004911.2, AC000362.1, CBX1P5, AC062016.2, CHMP1B2P, AC092933.4, HNRNPA3P14, MTND1P30, MTND2P30, RP11-182E14.1, SDHAF4, RP11-583F24.7, MTND6P25, ACTR3BP5, NDUFB1, FRG2IP, NEGR1, MTATP6P25, HHLA1,
SOD2, RP11-362I1.2, LYPD1, CYP2G2P, EIF2AP4, RP11-528A10.2, DUX4L17, PRR13P7, RP11-361M4.1, RP11-536C10.20, ARHGAP42P3, AC007204.3, VN1R33P, RGS9, RP11-583F24.4, RP11-740C1.2, FSIP2, YIPF4, KLRD1, CTXN3, ADAMTSL3, CDKL3, SAMD13, KRTAP10-5, RP11-189G24.2,
RP11-572H4.1, GRIN2A, HNRNPA1P54, ZNF124, PHB2, CT476828.21, CT476828.5, PCDHA4, MARK2P10, KNOP1P1, CH507-145C22.2, HLA-DPA2, DUX4L19, MTCO2P6, HNRNPA1P9, RP11-360A9.3, BPIFB5P, REXO1L8P, KLK15, RP11-763B22.7, AC073657.1, WBP1LP1, VWA7, AC004866.3, FAM166AP6,
MTND3P22, CDC27P3, CYP11B1, RPRD1A, PTPRT, NDP, OR10C1, MTCO3P9, CFAP69, AC092601.1, OPHN1, RP11-435I3.1, RP11-124L9.2, MROH7, MTND4P1, SLC22A12, E2F4P1, SMIM12, POTEKP, FAM166AP1, TOGARAM2, RP11-388B24.4, TANK, AC093826.1, PPP1R26P2
